# ESX1 (ESX homeobox 1)

Organism: Homo sapiens
Source: ChEA3, GTEx co-expression library
Content: the 300 genes whose expression follows the factor's most closely across GTEx samples

Co-expressed genes (300):
MAGEC2, ACTL8, PASD1, MAGEB2, MAGEA4, TKTL1, TFDP3, MAGEC1, DCAF4L1, TSPYL6, CTCFL, TOPAZ1, DCAF4L2, DMRT1, MAGEA3, SSX3, RBMXL3, ANHX, LUZP4, PPP4R3C, MAGEA1, PRAME, MAGEA6, SMC1B, PIWIL2,
DAZL, MAGEB6, SYCP3, DPEP3, TDRD1, SPO11, C19orf84, MORC1, FMR1NB, ASZ1, C18orf63, MEIOSIN, TRIM60, MAGEB1, DMRTC2, RNF17, TEX101, TRIM71, PRR23A, STK31, SYCP1, PAGE1, TEX14, PRDM9, RBM46,
MEIOB, DMRTB1, CCDC172, RAD51AP2, ZCWPW1, CCNB3, RBM44, SAGE1, STAG3, FBXO47, MAGEB10, MAJIN, CHEK2P2, HORMAD1, TEX19, TDRD12, LINC01019, C5orf47, NANOS2, TRPC5OS, DDX4, ANKRD31, TDRD5, DCAF8L1, ZNF541,
PAGE5, TERB1, DDX43, PRR23B, TAF7L, FOXR1, SLC25A31, TDRG1, MAGEA11, FKBP6, MAGEB16, RHOXF2, TSPY2, CST9L, MOV10L1, FATE1, KDM1A, KIAA1210, PNMA6E, DCAF12L1, NUP188, HORMAD2, LINC01148, KDM5B, DEFB119,
NR6A1, VCX3A, MAGEB4, FOXR2, TUBB4B, HERC5, MAGEB3, HENMT1, MAGEA10, OOSP2, EZHIP, EID3, STRN4, GSTM3, REDIC1, ISYNA1, PRRC2A, PHF8, LIN28B, SYNGR4, RBMXL2, REEP6, PRND, RAD9B, SYCP2,
DEFB123, IFT122, ASB9, KASH5, RHOXF2B, TOMM34, LINC01206, CCDC73, PSMA8, SUPT5H, XRCC6, CMTR1, ADAD2, PIWIL1, WDR62, MEIOC, KIF24, HSF2BP, NPAP1, GLUD2, LINC00837, ZNF560, TUBA3C, IHO1, TEX30,
INCA1, DPPA2, SENP1, SLC25A3P1, GSC2, ZNF729, BTBD18, KRABD1, PPM1G, SPATA22, TUBA3D, SSX1, TESMIN, EPPIN, PRR19, NAA11, GGA1, PAGE2, BAG6, MRGBP, EXD1, TKTL2, LINC01647, SEPTIN14, KCTD19,
TDRD9, BUD23, ZPBP2, TCAM1P, SBNO1, GPR137, TERB2, REXO5, LINC00564, SLC52A3, LINC01838, NUP210L, LDHAL6B, MEX3B, OTUD6A, RTL9, SPDYA, MAEL, FAM9A, DNAJC5G, CETN3, TSPYL5, CCT2, COX8C, SAYSD1,
DNAH8, TSPY1, ZNF473, DOT1L, GDPD4, BOLL, SYCE3, PHF7, FBRS, AURKC, SYCE1, SRRM2-AS1, SHCBP1L, DSCR8, PKMYT1, DNM1P46, PRDM7, TBL2, LINC01606, SYCE2, HSF5, CCDC158, TDRD6, KDM4D, LINC01511,
VCX2, PLEKHG4, POM121L2, NLRP4, LINC00567, DNAAF8, CT55, WDR87, TSPY10, SCAND3, GLB1L, CCDC157, C5orf58, TEX15, LINC01015, COX6B2, TTC21A, LINC01692, CCDC87, SPATA33, BRD8, RAD17, LINC00654, YBX2, RPL39L,
LINC00930, SAP130, HDGFL1, AGBL5, PRR23C, NUP214, GAB4, LEF1-AS1, MYADML, LINC00661, TRIP12, ATP8B5P, SRRT, LINC00879, LRWD1, FAM225A, SERPINA5, WFDC6, LINC00466, LINC02901, DHX30, ZPBP, C2orf78, C9orf43, CBX2,
LINC02116, ANKRD30BL, ADAM2, AACSP1, FBXW5, RAE1, ACR, FAM228A, IFI27L1, SPINK2, SLC6A10P, DRC10, RPL10L, RUVBL2, PRM1, ACRBP, TRIM28, LINC00905, TUBG1, KRT18P55, PRSS38, PCSK4, LINC02076, SHOC1, DRC5
